Organism: Homo sapiens
Source: Probes & Drugs

Targets (7):
- TBXA2R (thromboxane A2 receptor): cellular pActivity 4.66
- ADORA3 (adenosine A3 receptor): biochemical pActivity 4.86
- GABRA1 (gamma-aminobutyric acid type A receptor subunit alpha1): biochemical pActivity 4.91
- RORC (RAR related orphan receptor C): biochemical pActivity 5.72
- FFP: biochemical pActivity 4.35
- ADRA1A (adrenoceptor alpha 1A): cellular pActivity 4.88
- CHRM1 (cholinergic receptor muscarinic 1): cellular pActivity 4.58

Compound: metisazone
